# positive regulation of phosphatase activity

Organism: Rattus norvegicus
Source: Gene Ontology annotations
Aspect: biological process
Evidence codes: ISS sequence or structural similarity

Any process that increases the rate or frequency of phosphatase activity. Phosphatases catalyze the hydrolysis of phosphoric monoesters, releasing inorganic phosphate.

Genes annotated directly (1):
- Chp2 (calcineurin-like EF hand protein 2): involved in, ISS

Identifier: GO:0010922
Parent terms: is a regulation of phosphatase activity; is a positive regulation of dephosphorylation; is a positive regulation of hydrolase activity
